# PMC3091668__F4

Organism: Homo sapiens
Source: Harmonizome dataset PFOCR Pathway Figure Associations 2023
Set type: pathway

Putative TLR signal pathway (Pathway Figure Optical Character Recognition, )

Genes (21):
- IRAK4 (interleukin 1 receptor associated kinase 4)
- IRAK2 (interleukin 1 receptor associated kinase 2)
- TLR1 (toll like receptor 1)
- MYD88 (MYD88 innate immune signal transduction adaptor)
- IRF3 (interferon regulatory factor 3)
- TLR4 (toll like receptor 4)
- TLR7 (toll like receptor 7)
- TRAF6 (TNF receptor associated factor 6)
- IRF7 (interferon regulatory factor 7)
- BTK (Bruton tyrosine kinase)
- TAB1 (TGF-beta activated kinase 1 (MAP3K7) binding protein 1)
- TRAF3 (TNF receptor associated factor 3)
- TIRAP (TIR domain containing adaptor protein)
- SIGIRR (single Ig and TIR domain containing)
- IRAK1 (interleukin 1 receptor associated kinase 1)
- TOLLIP (toll interacting protein)
- TAB2 (TGF-beta activated kinase 1 (MAP3K7) binding protein 2)
- TLR3 (toll like receptor 3)
- MAVS (mitochondrial antiviral signaling protein)
- TBK1 (TANK binding kinase 1)
- TLR8 (toll like receptor 8)

Study: PMC3091668
Link: https://pfocr.wikipathways.org/figures/PMC3091668__F4.html
